D-allose kinase activity
Escherichia coli K-12, Gene Ontology annotations

Catalysis of the reaction: ATP + D-allose = ADP + D-allose 6-phosphate.

Identifier: GO:0008787
Parent terms: is a hexokinase activity
Aspect: molecular function
Evidence codes: IDA direct assay; IEA electronic annotation

Genes annotated directly (1):
- alsK (D-allose kinase): enables, IDA PMID:16086580; IEA
